# mitochondrial electron transport, succinate to ubiquinone

Organism: Mus musculus
Source: Gene Ontology annotations
Aspect: biological process
Evidence codes: IBA biological aspect of ancestor; IEA electronic annotation; ISO sequence orthology; NAS non-traceable author statement

The transfer of electrons from succinate to ubiquinone that occurs during oxidative phosphorylation, mediated by the multisubunit enzyme known as complex II.

Genes annotated directly (5):
- Sdhc (succinate dehydrogenase complex, subunit C, integral membrane protein): involved in, NAS PMID:30030361; IBA
- Sdhd (succinate dehydrogenase complex, subunit D, integral membrane protein): involved in, NAS PMID:30030361; IBA
- Sdhaf2 (succinate dehydrogenase complex assembly factor 2): involved in, IBA; IEA; ISO
- Sdhb (succinate dehydrogenase complex, subunit B, iron sulfur (Ip)): involved in, NAS PMID:30030361
- Sdha (succinate dehydrogenase complex, subunit A, flavoprotein (Fp)): involved in, NAS PMID:30030361; IBA

Complexes and other annotated entities (1):
- Mitochondrial respiratory chain complex II: involved in, NAS PMID:30030361

Identifier: GO:0006121
Synonyms: mitochondrial electron transport, succinate to coenzyme Q; oxidative phosphorylation, succinate to ubiquinone
Parent terms: is a aerobic electron transport chain; part of mitochondrial ATP synthesis coupled electron transport
